Organism: Homo sapiens
Source: ChEA3 tissue library, brain
Content: genes co-expressed with the factor in samples of this tissue

Co-expressed genes (300):
NFE2L3P1, ITGB1, MYH9, RP11-468N14.11, KLRF1, MYOF, CRIM1, AK3P4, RP13-346H10.2, RPL6P5, KIR2DL4, LTBP2, HSPE1P13, TGFBR2, LAMB1, TXNDC5, FLNB, TGM2, RANP7, LAMC1, CLIC4, ERRFI1, INHBA, RP11-434J24.2, RP11-235G24.2,
S100A11, RP1-128O3.5, ITGA5, FAM106C, LTV1P1, VCL, THBS1, WDR1, PLAU, CAVIN1, GBP3, SHC1, BPNT2, FN1, GBP1, PIEZO1, ACTN1, ITGAV, GJD3, TNKS, PVR, CTSZ, NNMT, EPSTI1, NATD1,
MMP14, CAP1, FSTL1, PLAT, FURIN, CCN2, TNFSF4, CAVIN4, SLC38A2, EFEMP1, ZNF91, FBLIM1, TAGLN, LOX, ITPR3, TMED7, IQGAP1, FRMD6, SERPINE1, TNFRSF10D, PLXND1, PRKCI, GDAP1, COL4A2, HSPG2,
GALNT10, ANPEP, F2RL1, ADAM19, FLNC, EFEMP2, KDR, ELK3, COL4A1, FBN1, CAV2, TNFSF18, TPM2, TLN1, PICALM, FSTL3, TAGLN2, LOXL2, IL4R, IFI16, PTPRJ, SEC24D, TRIM22, MSN, DCBLD2,
MCFD2, CDKN2B, RRBP1, LASP1, FLNA, TRAM2, KIRREL1, CALR, ITGA11, CD164, AHNAK, OSMR, ISY1-RAB43, PAPSS2, GLIPR1, ITGA3, P4HB, PTK7, SDC4, LIF, CTHRC1, RTL3, TAS2R42, NIBAN2, CD109,
PLOD2, ARHGAP29, ETS1, CAPN2, ZYX, ACTN4, FOSL2, PERP, ERAP2, APOL3, ECE1, QSOX1, TMEM200A, SLCO2A1, SEC23A, SPARC, ACTR3, SCARF2, TNFRSF12A, MIB1, CPD, HHEX, HEG1, SEMA3F, CTAGE8,
ADAM9, PCDHGB5, ATP13A3, HELZ2, PXDN, ZNF469, TAP2, CCN1, RBMS1, SLFN5, FZD6, PEAR1, GATA6, ATP10D, RP11-385J1.3, SH3BP4, GRN, TRIM25, NPLOC4, COL18A1, ADAMTSL1, RP11-44N12.4, MYO1C, CDKN2A, SPMIP7,
INSYN2B, RP11-586K12.13, TGFB1, GANAB, EHD4, OAS2, MAGED2, XXBAC-BPG246D15.9, ECSCR, CD274, ALCAM, GJB2, NEK7, CD59, RHOD, MAN2A1, PLP2, CDH5, RP11-667F9.1, AFF4, IFIT3, PLEC, SPOCD1, RCN3, CAV1,
ADGRG6, AMIGO2, SBNO2, OASL, TGFB1I1, GALNT2, LTBP3, PARVA, RNF213, CXCL1, LAMA4, SYNJ2, CDC42EP3, SLC4A2, SEC61A1, NID1, CDCP1, BLTP2, GNS, OGA, RALGAPB, TRIP12, S100A16, CTNNB1, CNN2,
DAB2, DNAJC10, CTNND1, TFAP2E, ARSJ, CD151, FAM20C, OAS3, BTBD1, AFAP1, PDIA3, RHOC, LHX8, SEMA3C, DKK1, MYL12A, TPM4, TIMP2, IER3, BMP6, EIF4G2, USP9X, EPS8L2, KRTAP2-3, SLC7A5,
ERAP1, FOXN1, LRATD2, TRIO, IGFBP7, SRPRA, MARVELD1, GAS6, TPM1, CAPN1, LAMC2, CHPF2, TNPO1, EXT2, PKM, VASP, ESYT2, GALNT5, IL1R1, TOR4A, EDN1, MYO1E, PMEPA1, PPIB, SAMHD1,
HLA-H, IFFO2, TM9SF3, KRT7, RP11-454P7.3, UAP1, NTN4, SQOR, IL6ST, LOXL4, PXN, TBC1D8, SRGN, CARD11, ICAM1, PALLD, JKAMP, UBR5, PALM2AKAP2, PLK2, NPM1P29, KLF5, RP11-345F18.1, AGPS, TSSK5P

Transcription factor: NFE2L3 (NFE2 like bZIP transcription factor 3)
